# EIF4E3

Organism: Homo sapiens
Source: miEAA, NPInter mature

microRNAs (15):
- hsa-miR-1251-5p
- hsa-miR-129-2-3p
- hsa-miR-129-5p
- hsa-miR-18a-3p
- hsa-miR-18b-5p
- hsa-miR-217-5p
- hsa-miR-425-5p
- hsa-miR-4277
- hsa-miR-4644
- hsa-miR-4735-5p
- hsa-miR-493-5p
- hsa-miR-514a-3p
- hsa-miR-514b-3p
- hsa-miR-518a-3p
- hsa-miR-527
